Organism: Mus musculus
Source: miEAA, GO Annotations indirect mature

microRNAs (48):
- mmu-let-7b-5p
- mmu-miR-10a-5p
- mmu-miR-10b-5p
- mmu-miR-1195
- mmu-miR-124-3p
- mmu-miR-129-5p
- mmu-miR-137-3p
- mmu-miR-139-5p
- mmu-miR-1892
- mmu-miR-1927
- mmu-miR-1930-5p
- mmu-miR-1933-3p
- mmu-miR-1960
- mmu-miR-1a-3p
- mmu-miR-297a-5p
- mmu-miR-3064-3p
- mmu-miR-3082-5p
- mmu-miR-3089-5p
- mmu-miR-3090-3p
- mmu-miR-325-3p
- mmu-miR-329-3p
- mmu-miR-339-5p
- mmu-miR-3473c
- mmu-miR-362-3p
- mmu-miR-431-5p
- mmu-miR-450b-5p
- mmu-miR-466d-5p
- mmu-miR-466f-3p
- mmu-miR-466i-3p
- mmu-miR-466i-5p
- mmu-miR-466k
- mmu-miR-466l-5p
- mmu-miR-466m-3p
- mmu-miR-466n-3p
- mmu-miR-466o-3p
- mmu-miR-5101
- mmu-miR-5120
- mmu-miR-5135
- mmu-miR-574-5p
- mmu-miR-665-3p
- mmu-miR-669e-5p
- mmu-miR-682
- mmu-miR-702-3p
- mmu-miR-759
- mmu-miR-7a-5p
- mmu-miR-7b-5p
- mmu-miR-804
- mmu-miR-883a-5p

microRNA set: rRNA processing (GO:0006364)
